Set: Atherosclerosis of the extremities
Species: Homo sapiens
Database: Enrichr library PheWeb 2019
Set type: genes mapped to variants associated with a trait
Resource: http://pheweb.sph.umich.edu/

Genes (25):
AC016251.1, AC112693.2, AIRE, APBB1IP, ATP5PO, CFAP61, CIMIP6, CLLU1, DLD, EPHB1, ING2, NOL4, NPVF, PLPPR5, PPFIBP1, PRMT8, RIOK1, SLC6A15, SPMIP4, SYNPR, TBC1D22A, TENT4A, TEX15, TRAPPC11, ZNF608
